Organism: Homo sapiens
Source: Harmonizome dataset HMDB Metabolites of Enzymes
Set type: metabolite
Association: protein-metabolite associations by manual literature curation
Measurement: association by literature curation

Genes (34):
- APOA1 (apolipoprotein A1)
- CPT2 (carnitine palmitoyltransferase 2)
- LIPA (lipase A, lysosomal acid type)
- LIPG (lipase G, endothelial type)
- MOGAT1 (monoacylglycerol O-acyltransferase 1)
- CEL (carboxyl ester lipase)
- PNLIPRP1 (pancreatic lipase related protein 1)
- MOGAT3 (monoacylglycerol O-acyltransferase 3)
- LPL (lipoprotein lipase)
- MTTP (microsomal triglyceride transfer protein)
- PNPLA3 (patatin like domain 3, 1-acylglycerol-3-phosphate O-acyltransferase)
- PLB1 (phospholipase B1)
- CD36 (CD36 molecule (CD36 blood group))
- APOE (apolipoprotein E)
- CPT1B (carnitine palmitoyltransferase 1B)
- P4HB (prolyl 4-hydroxylase subunit beta)
- LIPE (lipase E, hormone sensitive type)
- MOGAT2 (monoacylglycerol O-acyltransferase 2)
- PNPLA4 (patatin like domain 4, phospholipase and triacylglycerol lipase)
- LIPF (lipase F, gastric type)
- PNLIPRP2 (pancreatic lipase related protein 2 (gene/pseudogene))
- APOC3 (apolipoprotein C3)
- APOB (apolipoprotein B)
- LIPC (lipase C, hepatic type)
- MGLL (monoglyceride lipase)
- APOA4 (apolipoprotein A4)
- DGAT1 (diacylglycerol O-acyltransferase 1)
- CETP (cholesteryl ester transfer protein)
- CES1 (carboxylesterase 1)
- APOA5 (apolipoprotein A5)
- PNLIP (pancreatic lipase)
- CPT1A (carnitine palmitoyltransferase 1A)
- SLC27A1 (solute carrier family 27 member 1)
- DGAT2 (diacylglycerol O-acyltransferase 2)

Gene list: TG(16:1(9Z)/18:4(6Z,9Z,12Z,15Z)/20:4(8Z,11Z,14Z,17Z))
Link: http://www.hmdb.ca/metabolites/HMDB48958
